Organism: Homo sapiens
Source: Harmonizome dataset DepMap CRISPR Gene Dependency
Set type: cell line
Association: gene-cell line associations by sensitivity of cell line to gene knockdown
Measurement: relative cell proliferation

Genes (1616):
TWSG1, ANO7, DPYS, ZNF704, TGFBI, PCDHGB2, GALR1, SCRT2, CFI, G0S2, NPY5R, HEYL, MPZ, CIMAP1C, HRC, APOBEC3A, SBSPON, UGT8, LRRK1, GDPD2, ARPIN, IL10, KLK3, FAM170A, MAGEB16,
NQO2, LAPTM5, CNR1, ALPK2, UGT2A1, S100A9, UBE2Q2, CELA2B, ZBTB47, GRHL3, AKR1E2, RHOXF1, ARFGEF3, ADH4, DEDD2, CH25H, HPCAL1, CALHM1, AMELX, TSPAN32, FKBP1B, PI3, ZNF614, COL2A1, RCN3,
SERAC1, ADAD2, AKAP4, ST6GALNAC5, SPATA3, ASB12, COL4A6, ZDHHC1, PCYOX1L, ATOH8, MTSS2, EPYC, SORL1, ACTBL2, NKAIN2, BEND5, GFRA3, MAGEB4, PIKFYVE, AEN, GPR78, PTPRK, NCF4, MED12L, SOX14,
LRRK2, GLP2R, RNF128, PPP1R12C, ZBTB24, KCNQ2, TMEM31, EPHB2, PCP4L1, ACSM6, GALR2, CHPF, RNF125, NRTN, QTGAL, PDYN, FABP3, HHATL, HS6ST2, ANPEP, CEP70, ANGPTL1, FBXW8, UNC13A, CACNA1I,
APOA4, CPLX3, IKZF4, INSYN1, FAT1, NFATC4, FHIP1B, ADRB1, RNF152, PFKFB3, PPP1R27, PLCE1, PDP1, CYP26C1, PKP4, CHDH, FAM124B, CACNA1D, TMC4, CLCN4, NKD1, EPHX2, PSTPIP1, ANKRD9, GNG4,
SLC35H1, CD46, FCN3, GPR50, DHCR24, ADISSP, DLEC1, DIRAS2, PIGR, UAP1L1, FUT3, FOXC2, CAV3, LDLRAD2, HIGD1B, FAIM2, ADRA1A, MEGF9, APBB3, KRT71, KCNJ14, ARSF, EEF2K, CCL24, C14orf119,
ALMS1, NOX3, TC2N, CSNK1D, GCNT1, CRELD1, KHDRBS2, SLC35D3, PM20D1, RNF183, ABCC2, KCNQ1, LAMB2, ADAMDEC1, PLD2, CEACAM8, DEFB136, NUAK2, MN1, KNDC1, GRM3, ZNF630, TNIK, ZSCAN2, SDSL,
BICRA, SLC7A7, NKAIN1, NETO1, NEURL1B, CNTN6, CRYAA, ADGRL1, PAQR9, ITIH3, PCDHA1, ANO3, LY6E, TMEM125, BOC, CALCRL, ABHD4, PANX1, FER1L6, C5orf47, TENT5A, TACR3, APP, ZNF746, TTC39A,
CORO2B, HLA-B, HDAC5, SOX21, C1QTNF5, TRIM71, FAM221B, NTSR2, ASPHD1, NUTM2G, MGAT5B, AP2A1, B4GALNT3, HRCT1, SLC8A2, ACKR3, KCNS2, SCARA5, MMP14, ANKRD33, SLC5A9, ZNF444, KLK11, TMEM184C, OXCT2,
HLA-DMB, OLR1, SIX5, SOWAHD, ACAD8, SP5, MICAL1, PLEKHA6, PLAC8L1, ACOT7, JMJD7, MPL, FLYWCH2, PALM3, SH3D19, SMYD4, PIK3C2A, RAB33A, ADGRF3, LCOR, TMEM179, FBP1, BPGM, PLXDC2, CHD2,
POMC, FES, ICA1L, ITPRIP, TRANK1, ATP13A2, IFNW1, ITGB4, MGAT3, DDX60, DNMT3A, AKNA, MAMLD1, APOBEC3D, SGSH, HLA-DQB2, SHROOM1, BEST1, LILRA1, FBXO15, CIMIP4, LRRN4, CLDN15, CCDC177, HOXB1,
CCL22, GYPC, KCNG2, DNHD1, MC2R, FZD3, RAPGEF5, FAM43A, ABCA3, ZMAT3, VWF, OPN3, IZUMO3, TRIM25, SERPINB7, SPSB1, IHH, PTH2, ADAMTS6, MUTYH, MON1B, FHL5, PLB1, FAT4, ACAN,
ELFN2, EPHA10, CBLL2, IBTK, KCNA3, CDC34, ZFAND2B, ARHGEF10L, ZNF683, LPAR5, TSKU, KIF12, MTNR1B, ACOX2, STK32C, KCNK1, NDFIP2, TLR8, LSM14B, CPNE9, SLC41A3, PPIC, PLXND1, NECAP2, SH3RF1,
DNAH1, PKDCC, PCDH17, MYO1E, RRAS, HECTD2, LAMA2, HYAL2, SERINC5, ADGRA3, CLIC3, RXFP1, ATAD3C, AURKC, TMEM236, FHL3, AREG, FAM168B, GGH, SERPINH1, PRSS27, SKOR1, CIMIP7, AGTR1, AMOTL1,
BHLHA9, SPIN3, KDM7A, MARVELD2, WNT6, FLNA, SLITRK3, TESC, PLPPR2, SPATA17, ORMDL2, C3, NPY, CDK5, ABCG2, COL24A1, SCNN1A, TAPBPL, CPB1, SMIM10, MGAT5, EHD2, PSMB11, TRIM21, CACNA2D2,
PRR32, P2RX4, SORCS2, ZXDC, PIP5K1B, PDZRN3, TENM1, AGPAT3, FCRL1, RELN, GIMAP2, PTCHD4, CPN1, ABHD18, CYTH3, NHSL1, SYNC, KLHL24, DUS1L, NRG1, SLC38A4, HPDL, SSBP4, TRPM2, TSNAX,
ARRB1, CHST11, PTOV1, LSP1, ZNF19, MBD5, RBM24, MRAS, MTCP1, ZNF438, MRGPRF, ABI3, ATP6V1C2, CAPN13, TTC33, CSMD3, UBQLN3, SCN5A, KNOP1, CYP2A6, SS18L1, AKAP11, COL13A1, CRISP2, SLC44A2,
FGFBP2, LRRC10, FOXL2, KLRC3, PNLIP, CDK2AP2, WSCD1, TIE1, ACTL6B, PHACTR2, ACOT9, GPX5, SEMA4A, NANOS2, JPT1, CD5L, ELOVL7, LTAP1, DYNAP, TLR5, INSRR, F12, KIAA1755, DUS3L, C11orf16,
LHPP, PRKCD, KRT85, C1orf216, IGSF9B, WFS1, CLDN2, OVOL1, C1orf198, PSD2, CD40, RASAL3, SLC36A1, CPT1B, CENPV, USP24, CAPN9, DCHS2, MTCL1, ESPN, RCSD1, FBXO46, NLRP10, ITPR2, CD164,
FCER1A, ALKAL2, ODAD1, SLC47A1, USP49, XPNPEP1, TPST2, CNTNAP2, SPATA20, C1QL1, ZYG11B, SPHK2, GAB4, IGFL1, DLL4, CNTN2, LILRB5, C1RL, CCL17, ADAMTS8, IFNB1, SIGIRR, NCOA5, PMS1, CPEB1,
TMEM62, KRT79, CDKL1, B3GNT2, FAM114A2, EN2, CRYBA2, CACNA2D1, GRIP1, CHRNB4, COMP, SMTNL2, RALB, SUN3, PLPP3, OAZ3, SLC11A1, PTRHD1, PSKH2, MAGEB5, ADGRF5, ASIC1, TRPC7, SCAMP2, SYNDIG1L,
CDCA2, TMCC2, SIAE, BRINP1, RNF32, ONECUT2, SELENOT, SPAG8, KRT7, DZIP1, ISLR2, MATN2, DRP2, ZFR2, COX8A, CEP170B, PMFBP1, ARHGAP39, PGGHG, ZNF100, STAT1, NMU, NES, ITFG2, CCR3,
ADARB2, SLC71A1, ERBB3, NTN1, SCRN1, NR2C1, MAGED1, BMP2K, ARPP21, NRIP2, CC2D1A, DMRTA2, VAMP1, PDSS2, ZNF524, TRPM3, TMEM238, KCNF1, RNF26, FOXE1, AASS, ASB2, HLA-DOB, SHC2, PRSS55,
PGRMC2, DDX60L, FGB, NEK3, MAN2A1, FAM167A, CCL25, COL3A1, PLBD2, ABCC10, ADGRB2, NOTUM, PCDHGB7, APBB1, EVA1C, PADI1, KLHL12, GIGYF2, EFNA1, CPA4, AAGAB, FOXE3, ZBTB49, HDGF, TACC2,
IRX4, COA4, PAPPA, ASPG, TTN, VANGL2, CABP4, ZBED4, MOGAT3, FAM20A, KCNQ4, GRHPR, SOX17, ZNF180, ALOXE3, PTPRU, PCDHA10, EXTL3, CYP26A1, AQP6, CX3CL1, FAM117A, HMGN5, EDNRB, SEMA3F,
KLHL29, APBA1, LCT, HPS1, TXNDC15, PROSER1, CSPG4, LHFPL2, KLK8, HTR3B, HEY1, CCDC110, EXD2, ZCCHC12, BSN, ZNF341, PEX11G, CIBAR2, ITPRIPL2, ATF3, HS3ST4, ZNRF3, TAL1, NPC1L1, OGFOD3,
DUOX2, ZNF638, CXCL5, IRF2BPL, DPEP2, HLA-DPB1, PLSCR5, GRIK3, SERINC2, TMEM86A, ATP2B1, WDR6, SDC1, TOPAZ1, RASSF1, NTHL1, TMEM220, ANKRD2, AFAP1, CCDC33, LAMB1, IFFO2, ABCA13, SLC37A1, RANBP9,
OXT, RECQL5, MANEAL, IRF3, IREB2, AMACR, FAM151A, SLC25A43, PPM1E, RNF17, H1-7, CTBS, SLC45A3, PCDHGA12, SLC26A2, SOAT2, RPS6KA1, NPAS1, QPRT, VAMP8, HOXA1, SMARCD2, MELTF, CBX8, TMEM11,
STUM, CHRM1, PTGER4, ABCC1, AMER1, JPH4, LCE3C, GREM2, BAG1, DLEU7, NAT9, TMEM187, WNT10A, FOXJ1, POSTN, PIRT, MFAP4, PM20D2, MLXIPL, ZNF12, TMEM67, STRA8, WDR86, PTPRA, C1orf210,
ARHGEF19, C19orf73, GREB1, AMIGO1, TRIM42, CCDC22, EFR3B, GLTP, KCNN1, STRIP2, SLC31A1, DOCK8, INSC, SMAD6, DGAT2L6, ZACN, ZNF707, CALCB, FZD2, DYRK3, TEPSIN, C1QTNF7, ZCCHC13, CCS, EIF4ENIF1,
MGAM, ZNF805, CCDC17, PTPRF, NXPH4, NMBR, PNPLA5, ERMAP, C22orf39, ADAM8, LIMS2, KDM3B, EEF1AKMT2, GPSM3, B4GALNT1, C1orf35, CNGA4, IQCN, LCP2, OCRL, ST6GAL2, RET, ACTL8, AOPEP, IFITM5,
VIL1, KRT32, SNTB2, FBXO39, SSTR3, KLRC4, CNFN, FTMT, POU4F1, TMEM190, KCNE5, ECSIT, DDIT4L, FHL1, RAB5B, ZSWIM2, ADCY3, B3GNT4, LOXL2, DGKB, SPPL3, RNASEL, NFE2L2, MADD, SLC12A7,
DGKI, EMILIN1, ZCCHC24, NHERF4, CAPN2, KRT34, GLYCTK, LEMD3, DHH, ACOT11, RARB, TMEM161A, SGPP2, LTB, CYTH2, CERS1, FUT4, SLC38A12, SLC25A20, UNK, SLC25A2, TARBP1, CCDC121, TMEM141, LRRC1,
TMEM35A, SYDE1, ALKBH4, CYP24A1, SIGLEC15, SPX, RAD52, ATP2B2, PRR29, STK31, THSD1, STRA6, KIFC3, EZR, SLC9B2, MYO16, ANKRD34C, BPNT1, MFSD2B, PBX4, HIVEP3, PHLPP2, TAMALIN, TMEM108, SLC33A1,
RTN4RL1, ACOT2, KIF19, LGALS3BP, IFT70A, LHFPL5, RNF112, BMP4, NEB, CBX1, XPO7, CCNP, KRT35, P4HB, ST8SIA4, SYNGAP1, MAN2C1, PRR22, SPINK1, FOSB, DNAJC18, ZFYVE19, MYL5, SNPH, KAT6A,
NFYA, DRD4, PML, ARAP3, MSI2, FZD5, ALOX12, KLF13, KCNS3, KLLN, YOD1, SLC16A14, TMTC3, TMEM176A, PTCHD1, CNOT7, MYADML2, HNRNPH2, KCNN2, BRICD5, KIR2DL3, CITED4, ZNF423, EXOC3L4, TMEM101,
A1BG, EPHA1, CTDSPL2, DCAF8L1, GARIN4, DNAJC30, FGF17, ST3GAL5, SEMA3G, SLC18A3, C11orf24, NT5DC2, CBFA2T2, ABAT, GLIPR2, SPOCK1, IL36R, MAP3K10, AMER2, KIAA0319L, PHKG2, MGAT2, ETFBKMT, EDA, FUT7,
CYBC1, PRKCG, ITGB2, CACNA1E, CORO1B, ALPG, HIVEP1, HECW2, SPSB2, TUBG2, GPR63, ARHGAP31, CDKN1C, MDFI, NR3C2, PIK3CG, KIF24, ID2, STX11, FMN2, KIR3DL1, TAFA3, GLCCI1, RHOC, RPS6KL1,
UBXN11, CD14, UNC13D, NOTCH4, HERC5, ARL4D, ARID1A, PATE3, C18orf63, TMEM50A, PPP1R14C, HOXA13, ASS1, TRAPPC6A, PFKFB4, TM6SF1, GPRIN3, CA4, PRXL2A, CNST, FKBP8, TOMM6, HCFC2, APEH, OSBPL11,
PCNX1, AMIGO3, SPATC1L, TMEM276, SP6, MYOM1, NAV3, KCNH6, LOXL1, STXBP5, CYB561D2, ITM2B, MGLL, TEX44, ZNF575, TCF23, ATP2A3, TBC1D9B, GHDC, CEACAM6, C1QA, TMPRSS4, SLC35G5, XAGE3, BNC1,
SPATS2, RAB40B, NDUFS7, ARHGAP19, ZC3H4, PITPNM2, B3GAT2, HPS5, KCNB2, NT5C, CIMAP1B, FDX1, TMEM250, KRTAP17-1, PSRC1, TRPV3, C5orf52, HMGXB3, SLC26A1, ABCG5, SALL3, TANC1, SCO2, ETV3, ADCY8,
CXCR3, LEPR, DHX35, SEZ6L, G6PC2, GPR150, CD1B, SLC16A5, ARMS2, UAP1, SPRY1, KCNN3, MAGI3, SLC17A7, NYNRIN, PGPEP1, MEX3B, ARHGEF12, TCF24, CDCP2, MCC, IL17REL, BCO1, LCN12, IGSF6,
EMC9, TRIM56, CSAD, SUOX, SLC6A8, WNT7A, UROC1, KLK2, CRTAC1, CACNG5, CLDN3, LTBR, APOB, FTHL17, CHIC2, CAPN10, CSRNP3, NDNF, DGKD, NDUFS6, CCL27, CTLA4, TBC1D16, CTSZ, CYP2C9,
GPRC6A, SLCO3A1, ERBB2, SLC26A9, HSP90AB1, BCKDHA, MPV17, SCYL2, CBY3, PNMA8B, WNT3A, MAP4K2, ZNF148, SIGLEC7, COL17A1, PCDHA4, PCDHGB6, SYT3, CDK3, RNF41, MCRIP1, RUSC2, RBP5, MMP20, PLA2G4F,
BRPF1, SPOCD1, IL15RA, GNB2, PLXNB1, ATG3, H1-5, HTR5A, ACSF2, PBDC1, NRXN1, RBM23, RAX, TMEM94, PPP1R18, SRPX, HLA-A, PET100, LGALS1, DHRS11, KCNG1, SERTAD4, TAB3, GUCY2D, NEUROG1,
PSORS1C2, KIAA1614, ZNF200, FAM194C, PHLDB3, HSD17B4, CALML4, UPK2, SLCO1A2, FAM178B, ZFX, GPR35, CYP4B1, NCR3LG1, NTF4, CHRNB2, GNS, RAB8A, FGF6, GRIN2C, CYB5R4, UNC13C, CLSTN3, SEMA4B, HCCS,
ARSI, UPK3A, VPS35L, TBC1D1, CCDC61, KYAT1, ZBTB34, RPGR, CCDC88C, HDDC3, TIMP2, INS, SLC9A5, OAS2, MROH6, BHLHE22, HBP1, PNPLA1, TTC38, KCNE1, TESK2, TTC36, TSPAN8, MROH1, FBXL15,
KIAA0930, TRIM47, SLC4A10, CPEB3, FAM174B, DEGS2, SERTAD2, MMRN2, SLC4A1AP, SNX12, RAB32, CEP350, GNA11, DPEP1, MAGEC3, ZIC1, STK26, LARP6, RNF123, FAM120A, MBTD1, LGR5, HOMER3, SPEM1, TRPM8,
XPO4, MPP3, OTUD1, LRIF1, B3GNT9, BFSP2, WHRN, SLC35A2, CASP7, COG6, PLIN4, HELZ, SLC10A1, TSC22D3, DCAF12, RAB15, ZDHHC9, AP5S1, DCHS1, NMNAT2, AVIL, ZMIZ2, VPS53, CEP63, CACNG2,
ABCA12, SLC39A12, ADAMTS17, EVPLL, RBM47, DCAF8, TSPAN16, VGF, ARMCX1, KIF3C, KCNH4, DYRK2, TNS2, ISL2, SLC25A35, LHCGR, CARHSP1, TBC1D8, NDUFA5, TMEM61, SLC51A, DPY19L4, KLHL30, RAB33B, SLC16A6,
SHISA5, ROM1, RANGRF, STXBP1, MAP3K12, ZBTB10, IGF2, ZNF84, HID1, FAM184A, NLRP13, GARIN3, PLEKHN1, MORC2, MACROH2A1, STC2, TLE1, SUN2, BZW1, KREMEN2, FPR1, CFAP299, RXRA, ELOVL1, IL20RA,
EXT1, AARD, MYG1, FBXL6, DLG5, RAMP1, COG7, PTCRA, FBLN2, NGB, PEAR1, CDX2, TRABD, SMARCD1, KRTAP9-6, MYH7, THBS4, CATSPER2, ZNF691, TM9SF2, SIX4, NDUFB2, KRT3, C1QL4, PYDC1,
FOXO3B, ADRA2A, GLDN, CDHR4, SLC4A1, RPE65, ACKR1, ESR1, CIZ1, NRAP, DACT3, IPCEF1, KRTAP15-1, PXDN, CLPP, NMNAT3, ZNF319, DLC1, RHCG, H2AZ2, ANXA5, FOXL2NB, LRRC20, ARHGEF15, OTOG,
FAT2, GBP6, SFTPD, MAF1, FAM180A, MCF2L2, NLRP7, KIF7, SAMD4B, NDUFB5, CNOT2, ABL2, ITGB7, TMEM221, SPATA2, ATP5MC2, TMEM185B, NT5DC3, PCDHGB3, ANXA7, NEUROG3, TTC16, CACNA1S, ZNF25, MED16,
RGS12, EXOC3L2, ALPL, FN3KRP, PNMA5, EYA2, XYLT2, PCYT2, CELSR3, ACYP1, SHISAL1, FRMD8, SYTL1, AP2B1, GSDME, TMEM198, TRPC6, SPNS2, TCTA, NDST1, SLC16A1, FRS3, EPHA4, ROR2, DMRT1,
FAM229B, CTNNBIP1, GPR68, QPCTL, TGM2, CCR9, AFAP1L1, ITPRID2, SERPINB12, PCNT, ERAS, LRCH2, QRICH1, RHOU, COMMD10, PNMA2, PSAPL1, AANAT, CFAP263, LCE3B, ZNF775, SP1, CHN2, ARL13B, SLC6A7,
DUSP14, NRXN2, SOD3, TNFRSF10D, ASAH1, VSTM2A, DDA1, CYB561, FGR, NXPH2, GAREM2, EYA3, FKRP, CHST4, RGS22, CP, TEAD4, C1orf94, TPD52L3, SAXO4, PROM1, ANKRD55, FOXB2, RGMA, BAG2,
SNX33, RBL1, FRMD1, MGAT4C, ZNF219, TMEM200C, RD3, PRKAG3, GAD2, SLC6A11, LLGL2, MKRN1, HOXD11, NDUFA9, AASDH, HS3ST3A1, SEMA3D, SLC6A20, ISCA1, DCAF4L2, FMO1, HIGD2A, NT5M, ELAPOR1, AKR1C3,
PTGER3, GET4, BATF, COG4, SLC30A10, ESYT2, TMEM229A, ZFP3, CD163L1, GRINA, MPHOSPH8, NRSN1, GH1, FAM3A, HNF1B, EVC, PCDHGC3, MOB3C, SLC39A10, FBXO34, CA3, EXOC6B, PI4KB, SERPINA1, FAH,
SLC25A23, CSRNP1, CCDC9, CTH, SYNE4, OLIG1, LMBR1L, UTRN, FBXL7, PLIN1, AHSP, PREP, TPBG, STK40, NDUFV1, KLHDC7A, XIRP1, PARP2, TXNDC2, ZNF142, FNDC5, UQCR11, ZIK1, AGPAT1, UXS1,
HCRTR1, PRSS50, ZNF35, DACT1, NIPAL4, OSTF1, ADH7, SYNGR3, SHLD2, NR0B2, DUSP6, CDC25A, HAX1, GPR119, STXBP3, CS, PLEKHA4, CLEC11A, CLUH, ZNF623, RMDN1, CLDND2, CSGALNACT1, NDUFA13, COX10,
ERICH6, CHMP4A, VLDLR, HACE1, CCN2, MRPL22, GRIN2A, MRC2, SDCBP2, PTBP2, LRRC18, NTM, AP3B2, IRF7, DTX3, ABCC3, LZTS3, SIRT7, TTF1, CCDC183, COLGALT1, CCN4, RING1, CCDC180, YTHDC2,
ZNF697, ZNF750, GPATCH1, CCDC8, TDRD6, CAMLG, KLK5, UBTD1, ARPC2, UTS2R, PTPN18, ZNF823, MPZL3, TMEM72, FBXO10, PLA2G2E, TTPA, FOXA1, KLF12, FLT4, CCDC60, SLURP2, ZNF783, PRKG2, LIPE,
TMCC1, MRPL51, AKAP8L, ZNF395, SLC17A5, ANKHD1, AADACL2, BMPER, ZFP36L1, EVPL, DDHD2, GSX1, CSF2, GPRC5C, SACK1A, ACSL6, PRPH, TMC8, SDK2, FMNL3, GALNT10, GALNT16, MPP2, RAMP3, MAP3K21,
OTOL1, TMEM143, ARX, COL27A1, GLYR1, SP3, ITPRID1, IL38, FAM177B, ZNRF4, SLC68A1, RNASE1, SLC34A1, HTR7, SHC4, TUT4

Set: OVCA420
cell line derived from Ovarian Carcinoma Tumour (Cell Model Passports, SIDM00967)
Link: https://depmap.org/portal/cell_line/ACH-002181
